Organism: Homo sapiens
Source: miEAA, NPInter mature

microRNAs (189):
hsa-miR-708-3p, hsa-miR-3173-3p, hsa-miR-199b-5p, hsa-miR-206, hsa-miR-527, hsa-miR-601, hsa-miR-577, hsa-miR-10a-3p, hsa-miR-1915-3p, hsa-miR-299-3p, hsa-miR-4282, hsa-miR-518e-3p, hsa-miR-1252-5p, hsa-miR-340-3p, hsa-miR-488-3p, hsa-miR-320b, hsa-miR-135b-3p, hsa-miR-31-3p, hsa-miR-27b-3p, hsa-miR-490-3p, hsa-miR-139-3p, hsa-miR-1321, hsa-miR-5590-3p, hsa-miR-323b-3p, hsa-miR-889-3p,
hsa-miR-1183, hsa-miR-19b-1-5p, hsa-miR-563, hsa-miR-548i, hsa-miR-20b-3p, hsa-miR-17-3p, hsa-miR-655-3p, hsa-miR-136-3p, hsa-miR-130b-3p, hsa-miR-603, hsa-miR-3200-3p, hsa-miR-3171, hsa-miR-1-3p, hsa-miR-15a-3p, hsa-miR-548m, hsa-miR-1224-3p, hsa-miR-379-3p, hsa-miR-199a-5p, hsa-miR-3145-3p, hsa-miR-302b-3p, hsa-miR-548h-5p, hsa-miR-624-3p, hsa-miR-374a-3p, hsa-miR-548c-3p, hsa-miR-148b-3p,
hsa-miR-4255, hsa-miR-374c-5p, hsa-miR-607, hsa-miR-452-3p, hsa-miR-424-5p, hsa-miR-497-3p, hsa-miR-582-3p, hsa-miR-141-3p, hsa-miR-33b-3p, hsa-miR-6835-3p, hsa-miR-15b-5p, hsa-miR-1246, hsa-miR-380-3p, hsa-miR-186-3p, hsa-miR-493-5p, hsa-miR-576-3p, hsa-miR-628-3p, hsa-miR-495-3p, hsa-miR-613, hsa-miR-21-3p, hsa-miR-144-3p, hsa-miR-196b-3p, hsa-miR-520c-3p, hsa-miR-106a-3p, hsa-miR-550a-3p,
hsa-miR-503-3p, hsa-miR-1322, hsa-miR-19a-3p, hsa-miR-466, hsa-miR-196a-3p, hsa-miR-320d, hsa-miR-548p, hsa-miR-190a-5p, hsa-miR-410-3p, hsa-miR-33a-3p, hsa-miR-3143, hsa-miR-212-5p, hsa-miR-548j-5p, hsa-miR-3153, hsa-miR-4263, hsa-miR-517-5p, hsa-miR-3119, hsa-miR-519a-3p, hsa-miR-518a-3p, hsa-miR-3140-3p, hsa-miR-323a-3p, hsa-miR-3127-5p, hsa-miR-548k, hsa-miR-548d-3p, hsa-miR-873-5p,
hsa-miR-4676-3p, hsa-miR-302a-3p, hsa-miR-493-3p, hsa-miR-548w, hsa-miR-892c-3p, hsa-miR-526a-5p, hsa-miR-9-3p, hsa-miR-381-3p, hsa-miR-412-3p, hsa-miR-200c-3p, hsa-miR-4270, hsa-miR-548b-3p, hsa-miR-3126-3p, hsa-miR-142-3p, hsa-miR-154-3p, hsa-miR-449b-3p, hsa-miR-3129-5p, hsa-miR-518b, hsa-miR-518f-3p, hsa-miR-519b-3p, hsa-miR-338-3p, hsa-miR-513b-5p, hsa-miR-6088, hsa-miR-3161, hsa-miR-579-3p,
hsa-miR-2276-3p, hsa-miR-32-3p, hsa-miR-2115-3p, hsa-miR-369-3p, hsa-miR-1206, hsa-miR-320a-3p, hsa-miR-523-3p, hsa-miR-1323, hsa-miR-16-2-3p, hsa-miR-449a, hsa-miR-34c-5p, hsa-miR-15b-3p, hsa-miR-1284, hsa-miR-149-3p, hsa-miR-455-3p, hsa-miR-146a-3p, hsa-miR-6838-5p, hsa-miR-519c-3p, hsa-miR-1261, hsa-miR-424-3p, hsa-miR-548a-5p, hsa-miR-300, hsa-miR-124-3p, hsa-miR-509-3-5p, hsa-miR-3163,
hsa-miR-3125, hsa-miR-100-3p, hsa-miR-1272, hsa-miR-203a-3p, hsa-miR-877-3p, hsa-miR-518d-3p, hsa-miR-548x-3p, hsa-miR-3148, hsa-miR-3134, hsa-miR-545-3p, hsa-miR-374b-3p, hsa-miR-195-3p, hsa-miR-548e-3p, hsa-miR-548f-3p, hsa-miR-27a-3p, hsa-miR-1185-5p, hsa-miR-656-3p, hsa-miR-16-1-3p, hsa-miR-3137, hsa-miR-190b-5p, hsa-miR-646, hsa-miR-129-5p, hsa-miR-5688, hsa-miR-491-3p, hsa-miR-548a-3p,
hsa-miR-548g-3p, hsa-miR-132-3p, hsa-miR-522-3p, hsa-miR-101-3p, hsa-miR-559, hsa-miR-4644, hsa-miR-320c, hsa-miR-610, hsa-miR-34a-3p, hsa-miR-548l, hsa-miR-433-3p, hsa-miR-509-3p, hsa-miR-3162-5p, hsa-miR-548n

microRNA set: RNF111
